Disease: Machado-Joseph disease
Species: Homo sapiens
Database: GenCC gene-disease validity submissions
Identifier: MONDO:0007182

Genes (1):
- ATXN3 (ataxin 3): strong (autosomal dominant, Ambry Genetics); strong (autosomal dominant, Labcorp Genetics (formerly Invitae)) PMID:7874163 PMID:15316156; definitive (autosomal dominant, Laboratory for Molecular Medicine)
